Organism: Homo sapiens
Source: DISEASES (Jensen lab), knowledge channel; confidence from 1 to 5

Genes annotated directly (1):
- PSAP (prosaposin): confidence 4, UniProtKB-KW

Genes annotated directly: confidence 5, MedlinePlus | confidence 4, UniProtKB-KW (4):
HEXB, GLB1, HEXA, GM2A

Term: ICD10:E751
